Organism: Homo sapiens
Source: Harmonizome dataset GeneSigDB Published Gene Signatures
Set type: PubMedID
Association: gene-PubMedID associations by PubMedID of publication reporting gene signature
Measurement: association by data aggregation

Genes (61):
- A2M (alpha-2-macroglobulin)
- ABCC2 (ATP binding cassette subfamily C member 2)
- ACP2 (acid phosphatase 2, lysosomal)
- ADH6 (alcohol dehydrogenase 6 (class V))
- ALAD (aminolevulinate dehydratase)
- ALDH1A1 (aldehyde dehydrogenase 1 family member A1)
- ALPK2 (alpha kinase 2)
- AQP1 (aquaporin 1 (Colton blood group))
- ATP7B (ATPase copper transporting beta)
- C7 (complement C7)
- CAPN7 (calpain 7)
- CD300C (CD300c molecule)
- CDH11 (cadherin 11)
- CDK4 (cyclin dependent kinase 4)
- CKS1B (CDC28 protein kinase regulatory subunit 1B)
- CLCN3 (Cl-/H+ antiporter 3)
- COL6A3 (collagen type VI alpha 3 chain)
- CSF1 (colony stimulating factor 1)
- CUL1 (cullin 1)
- CYP4A11 (cytochrome P450 family 4 subfamily A member 11)
- DPP6 (dipeptidyl peptidase like 6)
- EIF4G2 (eukaryotic translation initiation factor 4 gamma 2)
- ELANE (elastase, neutrophil expressed)
- ELK3 (ETS transcription factor ELK3)
- EMP3 (epithelial membrane protein 3 (MAM blood group))
- ERCC2 (ERCC excision repair 2, TFIIH core complex helicase subunit)
- F10 (coagulation factor X)
- FES (FES proto-oncogene, tyrosine kinase)
- FSTL1 (follistatin like 1)
- G6PC1 (glucose-6-phosphatase catalytic subunit 1)
- GAA (alpha glucosidase)
- GMPS (guanosine monophosphate synthase)
- GRM3 (glutamate metabotropic receptor 3)
- HMGB1 (high mobility group box 1)
- HSPG2 (heparan sulfate proteoglycan 2)
- IFNAR2 (interferon alpha and beta receptor subunit 2)
- IL11 (interleukin 11)
- IL6 (interleukin 6)
- IRF2 (interferon regulatory factor 2)
- MPP3 (MAGUK p55 scaffold protein 3)
- MYL4 (myosin light chain 4)
- NAMPT (nicotinamide phosphoribosyltransferase)
- NF2 (NF2, moesin-ezrin-radixin like (MERLIN) tumor suppressor)
- NPR1 (natriuretic peptide receptor 1)
- NUCB1 (nucleobindin 1)
- NUCLEOLIN (nucleolin multifunctional protein)
- PFKL (phosphofructokinase, liver type)
- PRKAR2A (protein kinase cAMP-dependent type II regulatory subunit alpha)
- PYGL (glycogen phosphorylase L)
- RNF141 (ring finger protein 141)
- STAT6 (signal transducer and activator of transcription 6)
- SULT1E1 (sulfotransferase family 1E member 1)
- THBS4 (thrombospondin 4)
- THRA (thyroid hormone receptor alpha)
- THSD7A (thrombospondin type 1 domain containing 7A)
- TIMP3 (TIMP metallopeptidase inhibitor 3)
- TUBA4A (tubulin alpha 4a)
- TXK (TXK tyrosine kinase)
- USP7 (ubiquitin specific peptidase 7)
- VEGFB (vascular endothelial growth factor B)
- ZFP36L1 (ZFP36 like 1 zinc finger CCCH-type)

Set: 15318170-Table2
Study: PMID:15318170
Link: http://genesigdb.org/genesigdb/signaturedetail.jsp?signatureId=15318170-Table2
